Relations of Homo sapiens FUT3 in curated interaction databases, through Pathway Commons

FUT3 interacts with ADAMTS2 (BioGRID) [PMID 33961781]; AR (BIND) [PMID 16137620]; ATF2 (BIND) [PMID 15546613]; ATP5MC1 (IntAct/BioGRID) [PMID 28514442, 33961781]; BLVRA (BIND) [PMID 16137620]; C1QL1 (IntAct/BioGRID) [PMID 28514442, 33961781]; C3orf52 (IntAct/BioGRID) [PMID 32296183]; CACNA2D1 (IntAct/BioGRID) [PMID 28514442]; CARM1 (BIND) [PMID 16137620]; CDC6 (BIND) [PMID 16109380]; CLDN11 (BIND) [PMID 15924147]; CNNM1 (IntAct/BioGRID) [PMID 28514442, 33961781]; CREBBP (BIND) [PMID 15829968]; CTNNB1 (BIND) [PMID 15829968]; E2F4 (BIND) [PMID 11799067, 15525513, 15782160]; ECE1 (IntAct/BioGRID) [PMID 28514442, 33961781]; EP300 (BIND) [PMID 16137620]; FAM3B (IntAct/BioGRID) [PMID 32296183, 33961781]; FAM8A1 (IntAct/BioGRID) [PMID 28514442]; FKBP14 (IntAct/BioGRID) [PMID 28514442, 33961781]; GALNT12 (IntAct/BioGRID) [PMID 28514442]; GLB1L2 (IntAct/BioGRID) [PMID 28514442, 33961781]; HAPLN3 (IntAct/BioGRID) [PMID 28514442, 33961781]; HLA-A (IntAct) [PMID 28514442]; HLA-F (BioGRID) [PMID 33961781].
FUT3 interacts with HMGA1 (BIND) [PMID 15924147]; HYAL2 (IntAct/BioGRID) [PMID 28514442, 33961781]; JUN (BIND) [PMID 15546613]; KAT5 (BIND) [PMID 15829968]; LMF2 (BioGRID) [PMID 33961781]; MBD3 (BIND) [PMID 14633992]; MCM5 (BIND) [PMID 16109380]; MECP2 (BIND) [PMID 14633992]; MED1 (BIND) [PMID 16137620]; NCOA1 (BIND) [PMID 16137620]; NCOA2 (BIND) [PMID 16137620]; NCOA3 (BIND) [PMID 16137620]; ORC1 (BIND) [PMID 16109380]; ORC2 (BIND) [PMID 15910003, 16109380]; ORC4 (BIND) [PMID 16109380]; POLR2A (BIND) [PMID 15899964]; RBL2 (BIND) [PMID 15525513]; RHBDD1 (BioGRID) [PMID 33961781]; RUVBL1 (BIND) [PMID 15829968]; SEC22A (IntAct/BioGRID) [PMID 32296183]; SERPINB13 (BIND) [PMID 15829968]; SLC30A5 (IntAct/BioGRID) [PMID 28514442, 33961781]; SLC30A6 (IntAct/BioGRID) [PMID 28514442, 33961781]; SLC41A2 (IntAct/BioGRID) [PMID 32296183]; SP1 (BIND) [PMID 15838506].
FUT3 interacts with TAF1 (BIND) [PMID 15899964, 15988478]; TBP (BIND) [PMID 16137620]; TOR3A (BioGRID) [PMID 33961781]; TP53 (BIND) [PMID 16009130]; TP73 (BIND) [PMID 15893728]; TRARG1 (BioGRID) [PMID 32296183]; TXNDC15 (IntAct/BioGRID) [PMID 28514442, 33961781]; WWP2 (BioGRID) [PMID 35331737]; XRCC5 (BIND) [PMID 15910003]; ZDHHC17 (IntAct/BioGRID) [PMID 28514442, 33961781].